Organism: Schizosaccharomyces pombe
Source: PomBase single-locus phenotype annotations

Genes whose perturbation gives this phenotype (47):
- aah3 (GPI-anchored glycosyl hydrolase family 13 protein): aah3delta (deletion, microscopy) PMID:16751704; aah3-E253A (amino_acid_mutation, Not assayed or wild type, cell growth assay) PMID:16751704; aah3-D229A (amino_acid_mutation, Not assayed or wild type, cell growth assay) PMID:16751704
- ada2 (SAGA complex subunit Ada2): ada2delta (deletion, cell growth assay) PMID:22252817
- ags1 (cell wall alpha-1,3-glucan synthase Ags1): ags1-1 (nucleotide_mutation, Not assayed or wild type, cell growth assay) PMID:12206652
- apl3 (AP-2 adaptor complex subunit Alp3): apl3delta (deletion, Enzyme assay data) PMID:26749213
- apl5 (AP-3 adaptor complex subunit Apl5): apl5delta (deletion, cell growth assay) PMID:22252817
- apm1 (AP-1 complex subunit mu): apm1delta (deletion, cell growth assay) PMID:22252817
- aps3 (AP-3 adaptor complex subunit Aps3): aps3delta (deletion, cell growth assay) PMID:22252817
- atf1 (Atf-CREB family transcription factor Atf1): atf1delta (deletion, cell growth assay) PMID:17881729
- bgs1 (primary septum and spore wall linear 1,3-beta-glucan synthase catalytic subunit Bgs1): cps1-12 (unknown, Not assayed or wild type, cell growth assay) PMID:15470240
- bgs4 (cell wall and secondary septum 1,6 branched 1,3-beta-glucan synthase catalytic subunit Bgs4): pbr1-6 (amino_acid_mutation, Not assayed or wild type, cell growth assay) PMID:21115488; pbr1-8 (amino_acid_mutation, Not assayed or wild type, cell growth assay) PMID:21115488
- brl2 (histone H2B-K119 ubiquitin ligase complex (HULC) subunit, ubiquitin-protein ligase E3 Brl2): brl2delta (deletion, cell growth assay) PMID:22252817
- cch1 (calcium channel protein Cch1): cch1delta (deletion, cell growth assay) PMID:22252817
- ccr4 (CCR4-Not complex subunit Ccr4): ccr4delta (deletion, cell growth assay) PMID:22252817
- cip2 (RNA-binding protein Cip2): cip2delta (deletion, cell growth assay) PMID:22252817
- ddb1 (protein Ddb1): ddb1delta (deletion, cell growth assay) PMID:22252817
- end4 (clathrin adaptor End4): end4delta (deletion, cell growth assay) PMID:22252817
- gas1 (1,3-beta-glucanosyltransferase Gas1): gas1-287 (amino_acid_mutation, Knockdown, cell growth assay) PMID:31601154
- gga22 (adaptin): gga22delta (deletion, cell growth assay) PMID:22252817
- gms1 (Golgi UDP-galactose transmembrane transporter Gms1): gms1delta (deletion, cell growth assay) PMID:11447596
- gos1 (SNARE protein Gos1): gos1delta (deletion, cell growth assay) PMID:22252817
- knh2 (conserved fungal cell surface protein, Kre9/Knh1 family, Knh2): knh2delta (deletion, cell growth assay) PMID:34738170
- knh4 (protein knh4): knh4delta (deletion, cell growth assay) PMID:34738170
- med10 (mediator complex subunit Med10): med10delta (deletion, cell growth assay) PMID:22252817
- mkh1 (MEK kinase (MEKK) Mkh1): mkh1delta (deletion, cell growth assay) PMID:10365961
- mpg1 (mannose-1-phosphate guanyltransferase Mpg1): mpg1+ (wild_type, Knockdown, cell growth assay) PMID:16049679
- ngg1 (SAGA complex subunit Ngg1/Ada3): ngg1delta (deletion, cell growth assay) PMID:22252817
- ogm1 (ER membrane protein O-mannosyltransferase Ogm1): ogm1delta (deletion, microscopy) PMID:15948957
- pal1 (protein Pal1): pal1delta (deletion, cell growth assay) PMID:22252817
- pek1 (MAP kinase kinase Pek1): pek1-A (amino_acid_mutation, Not assayed or wild type, cell growth assay) PMID:10365961; pek1delta (deletion, cell growth assay) PMID:10365961
- pfl8 (glycoprotein): pfl8delta (deletion, cell growth assay) PMID:22252817
- pkd2 (plasma membrane TRP-like calcium ion channel Pkd2): pkd2+ (wild_type, Overexpression, microscopy) PMID:15537393; pkd2+ (wild_type, Knockdown, microscopy) PMID:15537393
- plb1 (lysophospholipase 1): plb1-98 (amino_acid_mutation, Not assayed or wild type, Other) PMID:38424265
- pmk1 (MAP kinase Pmk1): pmk1delta (deletion, cell growth assay) PMID:11071923; pmk1delta (deletion, cell growth assay) PMID:10365961; pmk1delta (deletion, cell growth assay) PMID:17881729
- pmr1 (P-type calcium transport ATPase Pmr1): pmr1delta (deletion, cell growth assay) PMID:15470240; cps5-138 (partial_amino_acid_deletion, Not assayed or wild type, cell growth assay) PMID:15470240
- pps1 (CDP-diacylglycerol-serine O-phosphatidyltransferase Pps1): pps1delta (deletion, cell growth assay) PMID:17905925
- pub1 (HECT-type ubiquitin-protein ligase E3 Pub1): pub1delta (deletion, cell growth assay) PMID:22252817
- rho1 (Rho family GTPase Rho1): rho1+ (wild_type, Overexpression, cell growth assay) PMID:8887550; rho1-G15V (amino_acid_mutation, Overexpression, cell growth assay) PMID:8887550
- rho2 (Rho family GTPase Rho2): rho2delta (deletion, cell growth assay) PMID:18793338
- rpl3202 (60S ribosomal protein eL32): rpl3202delta (deletion, cell growth assay) PMID:22252817
- sft2 (transport protein Sft2): sft2delta (deletion, cell growth assay) PMID:22252817
- SPOM_SPCC1739.01 (zf-CCCH type zinc finger protein): SPCC1739.01delta (deletion, cell growth assay) PMID:22252817
- SPOM_SPCC297.05 (diacylglycerol-binding protein): SPCC297.05delta (deletion, cell growth assay) PMID:22252817
- spt8 (SAGA complex subunit Spt8): spt8delta (deletion, cell growth assay) PMID:22252817
- ugp1 (UTP-glucose-1-phosphate uridylyltransferase): ugp1delta (deletion, cell growth assay) PMID:22252817
- ura4 (orotidine 5'-phosphate decarboxylase Ura4): ura4delta (deletion, cell growth assay) PMID:23555823
- vps45 (vacuolar sorting protein Vps45): vps45delta (deletion, cell growth assay) PMID:22252817
- yam8 (plasma membrane stretch-activated calcium ion channel Yam8): ehs1-1 (amino_acid_mutation, Not assayed or wild type, cell growth assay) PMID:11016847

Further genes annotated to more specific terms (9):
- cdc7 (serine/threonine protein kinase SIN pathway Cdc7)
- hmg1 (3-hydroxy-3-methylglutaryl-CoA reductase Hmg1)
- its8 (pig-N family GPI synthesis protein)
- kin1 (MARK/PAR-1 kinase Kin1)
- ksg1 (serine/threonine protein kinase Ksg1)
- pab1 (serine/threonine protein phosphatase PP2A regulatory subunit B-55 Pab1)
- pck2 (protein kinase C Pck2)
- rga4 (Rho-type GTPase-activating protein Rga4)
- rgf1 (RhoGEF family guanine nucleotide exchange factor Rgf1)

Phenotype: sensitive to cell wall-degrading enzymes
A phenotype observed in the vegetative growth phase of the life cycle in which cells show increased sensitivity to one or more enzymes that degrades cell wall polysaccharides. Cells stop growing (and may die) at a concentration of such enzymes that allows wild type cells to grow.
Identifier: FYPO:0001190
Synonyms: hypersensitive to cell wall-degrading enzymes; sensitive to cell wall-degrading enzymes during vegetative growth
Parent terms: is a increased sensitivity to chemical during vegetative growth
Child terms with annotated genes: sensitive to beta-glucanase (15)
